Organism: Homo sapiens
Source: miEAA, NPInter mature

microRNAs (4):
hsa-miR-1197, hsa-miR-186-3p, hsa-miR-501-3p, hsa-miR-502-5p

microRNA set: NONHSAG016487
